reduction of food intake in response to dietary excess
Sus scrofa, Gene Ontology annotations

An eating behavior process whereby detection of a dietary excess results in a decrease in intake of nutrients.

Identifier: GO:0002023
Parent terms: is a eating behavior; part of response to dietary excess
Aspect: biological process
Evidence codes: IEA electronic annotation

Genes annotated directly (2):
- CNTN2 (contactin 2): involved in, IEA
- GUCA2B (guanylate cyclase activator 2B): involved in, IEA
